Organism: Homo sapiens
Source: Harmonizome dataset DisGeNET Gene-Disease Associations
Set type: disease
Association: gene-disease associations curated from genetic association studies
Measurement: genetic association by data aggregation from genome-wide association and other genetic association studies

Genes (7):
- LEFTY1 (left-right determination factor 1)
- FCGR3A (Fc gamma receptor IIIa)
- CCL5 (C-C motif chemokine ligand 5)
- CHCHD2 (coiled-coil-helix-coiled-coil-helix domain containing 2)
- ITGAM (integrin subunit alpha M)
- EPHA4 (EPH receptor A4)
- FCGR3B (Fc gamma receptor IIIb)

Set: Lupus Vasculitis, Central Nervous System
Link: https://www.disgenet.org/browser/0/1/0/C0752332
